CAMKK1 (calcium/calmodulin dependent protein kinase kinase 1)
Homo sapiens, KEA3, prePPI library

Content: binding partners predicted by PrePPI

Interacting proteins (439):
AAK1 ABL1 ABL2 ABTB2 ACVR1B ACVR1C AKT1 AKT2 AKT3 ALK AMHR2 ANKRD24 ANKRD34A ANKRD34B ANKRD37 ANKRD65 ANKS3 ANXA7 APP ARAF ASB10 ASB6 ATM AURKA AURKB
AURKC BCORL1 BCR BMX BRINP1 BRSK1 BRSK2 BTK CAMK1 CAMK1D CAMK1G CAMK2A CAMK2B CAMK2D CAMK2G CAMK4 CAMKK1 CAMKK2 CAMKV CCNB1 CCND1 CCND3 CDC14A CDC42BPA CDC42BPB
CDC42BPG CDK1 CDK10 CDK11A CDK11B CDK13 CDK14 CDK15 CDK18 CDK2 CDK20 CDK3 CDK4 CDK5 CDK5R1 CDK5R2 CDK6 CDK7 CDK8 CDK9 CDKL1 CDKL2 CDKL4 CDKN2A CHEK1
CHUK CILK1 CIT CLK3 CLK4 COBL CSNK1A1 CSNK1A1L CSNK1D CSNK1E CSNK1G1 CSNK1G2 CSNK2A1 CSNK2A2 CSNK2A3 DAPK1 DAPK2 DAPK3 DCLK1 DCLK2 DCLK3 DDB1 DDR1 DDR2 DGKZ
DMPK DNAJA1 DNAJA4 DYNC2LI1 DYRK1A DYRK1B EGFR EHMT2 EIF2AK3 ELAC2 EP300 EPHA1 EPHA10 EPHA4 EPHA8 EPHB1 EPHB2 EPHB6 ERBB2 ERBB3 ERN1 ERN2 ESPN ESPNL FBXL6
FGFR1 FGFR2 FGFR3 FGFR4 FLNA FYN GAK GCH1 GNB2 GNB4 GRK1 GRK2 GRK3 GRK4 GRK5 GRK6 GRK7 GSK3A GSK3B GUCY2D GUCY2F H3-3A HIPK1 HIPK2 HIPK3
HIPK4 HSP90AA1 HSP90AB1 HSPA8 HSPD1 HUNK IGF1R IKBKB IKBKE ILK INSRR IRAK1 IRAK2 IRAK4 IRS2 ITK JAK1 JAK2 JAK3 KALRN KIAA2013 KSR1 KSR2 LATS1 LATS2
LIMK1 LIMK2 LMTK1 LRRK1 LTK LYN MADD MAK MAP2K1 MAP2K2 MAP2K3 MAP2K5 MAP2K6 MAP2K7 MAP3K1 MAP3K10 MAP3K11 MAP3K12 MAP3K13 MAP3K14 MAP3K19 MAP3K2 MAP3K20 MAP3K21 MAP3K3
MAP3K4 MAP3K5 MAP3K6 MAP3K7 MAP3K8 MAP3K9 MAP4K1 MAP4K2 MAP4K3 MAP4K4 MAP4K5 MAPK1 MAPK10 MAPK11 MAPK12 MAPK13 MAPK14 MAPK15 MAPK3 MAPK4 MAPK6 MAPK8 MAPK8IP1 MAPK8IP3 MAPK9
MAPKAPK3 MAPKAPK5 MARK1 MARK2 MARK3 MARK4 MAST1 MAST2 MAST3 MAST4 MASTL MATK MELK MIB2 MINK1 MKNK1 MKNK2 MMS19 MOK MOS MYLK MYLK2 MYO3A MYO3B NEK10
NEK11 NEK2 NEK3 NEK4 NEK5 NEK6 NEK8 NEK9 NIM1K NLK NOTCH1 NOTCH4 NRBP1 NRBP2 NRK NSA2 NTHL1 NTRK2 NUAK1 NUAK2 NYAP1 OBSCN OXSR1 PAK1 PAK2
PAK3 PAK4 PAK5 PAK6 PDGFRB PDPK1 PDPK2P PEAK1 PHKG1 PHKG2 PIK3R4 PIM1 PIM2 PIM3 PINK1 PKM PKMYT1 PKN1 PKN2 PKN3 PLA2G6 PLK1 PLK2 PLK3 PLK4
PLK5 PNCK PPP1CC PPP1R12C PPP1R16A PPP1R27 PRAG1 PRKAA1 PRKAA2 PRKAB1 PRKAB2 PRKACA PRKACB PRKACG PRKAG1 PRKAG2 PRKAR1B PRKAR2A PRKAR2B PRKCA PRKCB PRKCD PRKCE PRKCG PRKCH
PRKCI PRKCQ PRKCZ PRKD1 PRKD2 PRKD3 PRKG1 PRKG2 PRKX PRKY PSKH1 PSKH2 PSMD4 PTK2 PTK2B PTK6 PTPN5 PXK RAF1 RET RIOK3 RIPK2 RIPK3 RMP64 RND2
ROCK1 ROCK2 ROR1 RPS10 RPS6KA1 RPS6KA2 RPS6KA3 RPS6KA4 RPS6KA6 RPS6KB1 RPS6KB2 RPS6KC1 RPS6KL1 SAFB2 SBK1 SBK2 SCYL1 SCYL2 SFN SGK1 SGK2 SGK3 SIK1 SIK2 SIK3
SLK SNRK SPEG SPTAN1 SRC SRMS SRPK1 SRPK2 SRPK3 STK11 STK24 STK25 STK31 STK32A STK32B STK32C STK33 STK35 STK38 STK38L STK4 STK40 STKLD1 STRADA STRADB
STYK1 SYNJ2 TAOK2 TEC TESK1 TESK2 TEX14 TGFBR1 TLK2 TNIK TNK1 TNK2 TNNI3K TRAF2 TRIB1 TRIB2 TRIB3 TRIO TSSK1B TSSK2 TSSK3 TSSK4 TSSK6 TTBK1 TTBK2
ULK1 ULK2 ULK3 ULK4 VRK3 WNK2 WNK3 WNK4 YWHAB YWHAE YWHAG YWHAH YWHAQ YWHAZ
